# DNA replication origin binding

Organism: Xenopus tropicalis
Source: Gene Ontology annotations
Aspect: molecular function
Evidence codes: IBA biological aspect of ancestor; IEA electronic annotation

Binding to a DNA replication origin, a unique DNA sequence of a replicon at which DNA replication is initiated and proceeds bidirectionally or unidirectionally.

Genes annotated directly (2):
- mcm5 (minichromosome maintenance complex component 5): enables, IEA
- orc2 (origin recognition complex subunit 2): enables, IEA; IBA

Genes annotated directly: enables, IBA (7):
- cdc45 (cell division cycle 45)
- orc5 (origin recognition complex subunit 5)
- orc3 (origin recognition complex subunit 3)
- orc1 (origin recognition complex subunit 1)
- orc4 (origin recognition complex subunit 4)
- cdc6 (cell division cycle 6)
- pola1 (polymerase (DNA directed), alpha 1, catalytic subunit)

Identifier: GO:0003688
Parent terms: is a sequence-specific double-stranded DNA binding
